Levorphanol Action Pathway
Rattus norvegicus, SMPDB, Enrichment Map gene sets

Identifier: SMP0000673
Note: members projected from human orthologs

Genes (27):
Adra1a Atp1a1 Atp1a2 Atp1a3 Atp1a4 Atp1b1 Atp1b2 Atp1b3 Cacna1a Cacna2d2 Cacnb1 Chrna4 Chrnb2 Drd1 Fxyd2 Grin1 Grin2a Htr1a Kcnd2 Oprm1 Pcsk2 Pomc Scn10a Scn1b Slc6a2
Slc6a3 Slc6a4
